# positive regulation of aldosterone biosynthetic process (GO:0032349)

Organism: Homo sapiens
Source: miEAA, GO Annotations indirect mature

microRNAs (38):
- hsa-miR-24-3p
- hsa-miR-129-5p
- hsa-miR-2276-5p
- hsa-miR-29c-5p
- hsa-miR-4328
- hsa-miR-6792-3p
- hsa-miR-3124-3p
- hsa-miR-574-5p
- hsa-miR-6749-3p
- hsa-miR-4455
- hsa-miR-129-1-3p
- hsa-miR-6892-3p
- hsa-miR-527
- hsa-miR-1238-3p
- hsa-miR-670-3p
- hsa-miR-3183
- hsa-miR-3615
- hsa-miR-6867-5p
- hsa-miR-4723-3p
- hsa-miR-29c-3p
- hsa-miR-7110-3p
- hsa-miR-30e-3p
- hsa-miR-6814-3p
- hsa-miR-30a-3p
- hsa-miR-548an
- hsa-miR-6873-3p
- hsa-miR-30d-3p
- hsa-miR-6872-5p
- hsa-miR-129-2-3p
- hsa-miR-16-5p
- hsa-miR-4469
- hsa-miR-124-3p
- hsa-miR-518a-5p
- hsa-miR-6817-3p
- hsa-miR-4691-5p
- hsa-miR-642a-5p
- hsa-miR-6769b-3p
- hsa-miR-22-3p
